Organism: Homo sapiens
Source: Enrichr library Virus-Host PPI P-HIPSTer 2020
Set type: human proteins that interact, or are predicted to interact, with a virus or viral protein
Resource: http://phipster.org/

Genes (57):
ARHGEF4, ATM, B2M, BRCA1, BTLA, CCL11, CCL13, CCL14, CCL16, CCL17, CCL2, CCL22, CCL3, CCL3L1, CCL4, CCL4L1, CCL5, CCL8, CD40LG, CD70, CD8A, CX3CL1, CXCL5, ELAVL1, FASLG,
FN1, GRB2, ITGA4, LILRB1, LILRB2, LTA, NPM1, PF4, PFAS, SFN, SRC, STAT1, STAT3, TNF, TNFRSF10C, TNFRSF11A, TNFRSF1A, TNFRSF1B, TNFSF10, TNFSF11, TNFSF13, TNFSF14, TNFSF15, TRA, TTN,
VCAM1, YWHAB, YWHAE, YWHAG, YWHAH, YWHAQ, YWHAZ

Gene list: Horsepox virus HSPV003 (Tumor necrosis factor receptor superfamily members)
